inorganic cation transmembrane transport (GO:0098662)
Danio rerio, FishEnrichr library GO Biological Process 2018

Set type: genes annotated to a Gene Ontology biological process

Genes (51):
scn12aa, si:ch211-225b11, slc6a14, slc30a2, slc24a1, trpc6a, atp2a2a, atp6v1aa, zgc:158427, slc24a2b, trpc2a, si:ch211-117c9, hvcn1, slc30a8, si:ch211-283g2, slc6a1b, LOC571043, slc6a1l, slc30a4, trpc3, scara5, trpc7a, slc6a16b, si:ch73-335m24, slc6a5,
atp2a3, slc24a4b, cax1, cax2, slc6a8, trpc2b, trpc6b, atp2a2b, slc6a6a, atp2a1l, trpc4b, slc6a2, slc6a6b, si:ch211-132b12, slc12a10, slc6a1a, slc24a5, si:dkey-28b4, slc24a4a, slc24a3, atp2a1, slc6a7, trpc4a, slc6a16a, slc6a9,
slc6a13
